GO term: thymus epithelium morphogenesis
Species: Canis lupus familiaris
Database: Gene Ontology annotations
Description: The process in which the thymus epithelium is generated and organized.
Identifier: GO:0097536
Synonyms: thymic epithelium morphogenesis
Parent terms: is a morphogenesis of an epithelium; part of thymus development
Aspect: biological process
Evidence codes: IBA biological aspect of ancestor; IEA electronic annotation

Genes annotated directly (2):
- AIRE (autoimmune regulator): involved in, IBA; IEA
- FOXN1 (forkhead box N1): involved in, IEA
